# Interferon Signaling

Organism: Homo sapiens
Source: Harmonizome dataset Reactome Pathways 2024
Set type: pathway
Association: protein-pathway associations from curated pathways
Measurement: association by literature curation

Genes (271):
DHX9, TRIM17, KPNB1, EIF4A1, NUP54, IRF1, GBP1, PPM1B, HLA-C, NUP43, SEC13, TUBA3E, VCAM1, IKBKB, OAS3, FANCB, FLNA, MT2A, OAS1, NUP160, EIF2S3, NUP88, TYK2, PML, IFITM3,
IFI27, IRF2, TUBB8, IFI30, GBP4, SAMHD1, MX2, RANBP2, NPM1, HLA-DQA1, GBP2, UBC, ICAM1, TRIM46, NUP85, PPP2CA, TUBA8, CIITA, RPS27A, PPP2R1B, STAT3, PTPN11, GBP3, HSPA1B, NUP93,
ISG15, IFNA6, HLA-DQB2, NUP58, IFNB1, HSPA8, IFNA16, UBA52, FAAP20, DUS2, NUP62, HLA-DPA1, EIF4G1, CENPX, EIF4A3, POM121C, YBX1, KPNA7, HLA-DQA2, PRKCD, FLNB, IRF4, HLA-DRB1, USP18, TRIM48,
NUP50, IFNA7, TUBA1C, IP6K2, FAAP24, UBA7, TUBB4A, TUBB2A, NUP205, EIF4G3, PIAS1, CAMK2G, IRF9, NUP214, ILF2, KPNA1, SOCS3, UBE2L6, HSPA1L, TRIM34, TUBA4A, GNL3, TUBB8B, IFIT3, PTPN1,
HSPA1A, TUBA3C, HLA-DRB5, CD44, EIF4E, HLA-DRB4, SMAD7, NDC1, TUBB4B, RIGI, TUBA1A, EIF4G2, PPP2CB, PDE12, KPNA5, FANCC, NUP210, TARBP2, IFNG, SNCA, BST2, EIF4A2, BECN1, UBB, RSAD2,
FAAP100, TUBB3, FCGR1A, FANCE, FANCA, IFNA10, IFIT1, AAAS, IFNA14, IFNGR2, JAK1, NCAM1, STAT1, TUBB2B, IFITM2, MAVS, MAP2K6, FANCG, HSPA2, TUBB6, IFITM1, DNAJC3, XAF1, HLA-F, CAMK2D,
PLCG1, TUBA4B, OASL, NUP42, ILF3, NUP35, B2M, HLA-DRA, ABCE1, PTPN2, IFIT2, IFIT5, HLA-B, IRF7, TP53, MAPK3, MID1, HLA-E, TRIM22, IFNAR2, EIF2S1, EIF4E3, KPNA4, EIF2S2, TRIM29,
TRIM21, PPP2R1A, SPHK1, TUBAL3, TRIM3, CDK1, PSMB8, NEDD4, PTAFR, ISG20, TRIM2, GBP6, SP100, HERC5, IFNA8, IFNAR1, TRIM35, NUP37, NUP153, TRIM8, PRKRA, EGR1, TRIM38, TRIM6, NUP98,
GBP7, FANCM, TRIM31, IFNA4, NUP155, ARIH1, HLA-DQB1, PPP2R5A, OAS2, IFI6, RNASEL, PIN1, RAE1, IKBKG, IRF3, SUMO1, TRIM5, UBE2N, TRIM26, TUBB1, HLA-A, NUP107, CHUK, HLA-G, HFE,
MAPK1, NUP133, TRIM45, UBE2E1, MX1, FANCL, TRIM10, IRF6, TRIM14, KPNA2, IFNA17, UBE2I, IFI35, RAF1, EIF4E2, SOCS1, TPR, IFNA1, MAPT, JAK2, EIF2AK2, HLA-DRB3, IFNGR1, NCK1, ADAR,
STAT2, CAMK2A, KPNA3, POM121, IFNA2, HLA-DPB1, CENPS-CORT, TRIM62, IRF5, IFNA5, FANCF, TUBA1B, TRIM25, NUP188, PTPN6, IRF8, SEH1L, GBP5, IFNA21, CAMK2B, TRIM68

Link: https://reactome.org/PathwayBrowser/#/R-HSA-913531
